# amino acid transport

Organism: Drosophila melanogaster
Source: Gene Ontology annotations
Aspect: biological process
Evidence codes: IBA biological aspect of ancestor; IEA electronic annotation; TAS traceable author statement

The directed movement of amino acids, organic acids containing one or more amino substituents, into, out of or within a cell, or between cells, by means of some agent such as a transporter or pore.

Genes annotated directly (2):
- CD98hc (CD98 heavy chain): involved in, IEA
- mnd (minidiscs): involved in, TAS PMID:14505564

Genes annotated directly: involved in, IBA (16):
- CG31904 (uncharacterized protein)
- CG13796 (uncharacterized protein)
- CG13795 (uncharacterized protein)
- DAT (Dopamine transporter)
- SerT (Serotonin transporter)
- CG13248 (uncharacterized protein)
- GlyT (Glycine transporter)
- CG12531 (uncharacterized protein)
- Cln3 (Cln3)
- tadr (torn and diminished rhabdomeres)
- Gat (GABA transporter)
- CG10804 (uncharacterized protein)
- blot (bloated tubules)
- CG33296 (uncharacterized protein)
- CG13794 (uncharacterized protein)
- CG13793 (uncharacterized protein)

Further genes annotated to more specific terms (58):
- acs (arcus)
- aralar1 (aralar1)
- Balat (Beta-alanine transporter)
- bdg (bedraggled)
- CG1265 (uncharacterized protein)
- CG12773 (uncharacterized protein)
- CG13384 (uncharacterized protein)
- CG13743 (uncharacterized protein)
- CG13784 (uncharacterized protein)
- CG15279 (uncharacterized protein)
- CG1607 (uncharacterized protein)
- CG1628 (uncharacterized protein)
- CG16700 (uncharacterized protein)
- CG1698 (uncharacterized protein)
- CG30394 (uncharacterized protein)
- CG32079 (uncharacterized protein)
- CG32081 (uncharacterized protein)
- CG43066 (uncharacterized protein)
- CG43693 (uncharacterized protein)
- CG4476 (uncharacterized protein)
- CG4991 (uncharacterized protein)
- CG4995 (uncharacterized protein)
- CG5535 (uncharacterized protein)
- CG5646 (uncharacterized protein)
- CG7255 (uncharacterized protein)
- CG7888 (uncharacterized protein)
- CG8785 (uncharacterized protein)
- CG8850 (uncharacterized protein)
- ChT (Choline transporter)
- Ctns (Cystinosin)
- dmGlut (Dietary and metabolic glutamate transporter)
- Eaat1 (Excitatory amino acid transporter 1)
- Eaat2 (Excitatory amino acid transporter 2)
- gb (genderblind)
- GC1 (Glutamate Carrier 1)
- GC2 (Glutamate Carrier 2)
- ine (inebriated)
- JhI-21 (Juvenile hormone Inducible-21)
- kar (karmoisin)
- kcc (kazachoc)
- List (Lithium-inducible SLC6 transporter)
- mah (mahogany)
- MFS9 (Major Facilitator Superfamily Transporter 9)
- NAAT1 (Nutrient Amino Acid Transporter 1)
- Ncc69 (sodium chloride cotransporter 69)
- NKCC (sodium potassium chloride cotransporter)
- Ntl (Neurotransmitter transporter-like)
- path (pathetic)
- polyph (polyphemus)
- rogdi (rogdi)
- sbm (sobremesa)
- Sfxn1-3 (Sideroflexin 1/3)
- Sfxn2 (Sideroflexin 2)
- slif (slimfast)
- Ucp4A (Uncoupling protein 4A)
- VGAT (Vesicular GABA Transporter)
- VGlut (Vesicular glutamate transporter)
- w (white)

Identifier: GO:0006865
Parent terms: is a transport
Child terms with annotated genes: amino acid transmembrane transport (60); acidic amino acid transport (10); basic amino acid transport (6); neutral amino acid transport (29); L-amino acid transport (50); gamma-aminobutyric acid transport (5); ornithine transport (6); tryptophan transport (1); D-amino acid transport (1)
